Compound: UNC10225417A
Species: Homo sapiens
Database: Probes & Drugs

Targets (4):
- PIK3CA (phosphatidylinositol-4,5-bisphosphate 3-kinase catalytic subunit alpha): biochemical pActivity 6.5
- PIK3CD (phosphatidylinositol-4,5-bisphosphate 3-kinase catalytic subunit delta): inhibitor; biochemical pActivity 6.84
- PIK3CB (phosphatidylinositol-4,5-bisphosphate 3-kinase catalytic subunit beta): inhibitor; biochemical pActivity 8.06; cellular pActivity 8.29
- PIK3CG (phosphatidylinositol-4,5-bisphosphate 3-kinase catalytic subunit gamma): biochemical pActivity 5.89
